# 3 methylglutaconic aciduria type IV

Organism: Homo sapiens
Source: Enrichr library Rare Diseases AutoRIF Gene Lists
Set type: genes associated with a disease
Resource: https://amp.pharm.mssm.edu/geneshot/

Genes (12):
- AUH (AU RNA binding methylglutaconyl-CoA hydratase)
- DNAJC19 (DnaJ heat shock protein family (Hsp40) member C19)
- MGA (MAX dimerization protein MGA)
- OPA3 (outer mitochondrial membrane lipid metabolism regulator OPA3)
- POLG (DNA polymerase gamma, catalytic subunit)
- RYR1 (ryanodine receptor 1)
- RYR2 (ryanodine receptor 2)
- RYR3 (ryanodine receptor 3)
- SERAC1 (serine active site containing 1)
- SUCLA2 (succinate-CoA ligase ADP-forming subunit beta)
- TAFAZZIN (tafazzin, phospholipid-lysophospholipid transacylase)
- TMEM70 (transmembrane protein 70)
